GO term: phosphatidylinositol-3,5-bisphosphate binding
Species: Arabidopsis thaliana
Database: Gene Ontology annotations
Description: Binding to phosphatidylinositol-3,5-bisphosphate, a derivative of phosphatidylinositol in which the inositol ring is phosphorylated at the 3' and 5' positions.
Identifier: GO:0080025
Synonyms: PtdIns(3,5)P2 binding
Parent terms: is a phosphatidylinositol phosphate binding; is a phosphatidylinositol bisphosphate binding
Aspect: molecular function
Evidence codes: IBA biological aspect of ancestor; IDA direct assay

Genes annotated directly (3):
- D6PK (D6 protein kinase): enables, IDA PMID:27251533
- ROF1 (rotamase FKBP 1): enables, IDA PMID:23133621
- PCAP1 (plasma-membrane associated cation-binding protein 1): enables, IDA PMID:18397324

Genes annotated directly: enables, IBA (5):
- AtATG18a (Transducin/WD40 repeat-like superfamily protein)
- ATG18B (autophagy 18 B-like protein)
- ATG18C (autophagy-like protein)
- ATG18D (autophagy 18 D-like protein)
- G18E (autophagy-related protein 18E)
